Organism: Mus musculus
Source: MSigDB 2026.2.Mm, Mammalian Phenotype Ontology

Members (73):
Aars1, Acer1, Acp2, Ahr, Arcn1, Ass1, Atp7a, Bcat2, Bloc1s3, Cchcr1, Cd109, Cdsn, Clcn7, Ctsl, Cux1, Dnase1l2, Dsg3, Dsg4, Dsp, Eda, Egfr, Ercc2, Ets2, Fa2h, Fgf10,
Flg, Foxe1, Foxn1, Foxq1, Gata3, Gsdma3, Hoxc13, Hr, Krt17, Krt25, Krt27, Krt71, Krt75, Ksr1, Liph, Lyst, Mitf, Mpzl3, Nsdhl, Ostm1, Ovol1, Padi3, Pah, Pkp3, Pmel,
Ppp1r13l, Prss8, Rassf9, Rhbdf2, Scd1, Sgk3, Sharpin, Shh, Slc24a5, Slc30a4, Soat1, Sox21, Sp6, Spink5, St14, Tgfa, Tgm3, Tmem79, Trp63, Ttc7, Tuft1, Zdhhc13, Zdhhc21

Gene list: MP_ABNORMAL_HAIR_SHAFT_MORPHOLOGY
any structural anomaly of the cuticle, cortex and/or medulla of a hair
Exact source: MP:0003809
